# voltage-gated calcium channel activity involved in cardiac muscle cell action potential

Organism: Homo sapiens
Source: Gene Ontology annotations
Aspect: molecular function
Evidence codes: IC inferred by curator; IEA electronic annotation; IMP mutant phenotype

Enables the transmembrane transfer of a calcium ion by a voltage-gated channel across the plasma membrane of a cardiac muscle cell that contributes to the depolarization phase of an action potential. A voltage-gated channel is a channel whose open state is dependent on the voltage across the membrane in which it is embedded.

Genes annotated directly (4):
- CACNA2D1 (calcium voltage-gated channel auxiliary subunit alpha2delta 1): contributes to, IC PMID:17224476
- CACNA1C (calcium voltage-gated channel subunit alpha1 C): contributes to, IMP (occurs in cardiac atrium) PMID:17224476 | enables, IMP PMID:15454078
- CACNB2 (calcium voltage-gated channel auxiliary subunit beta 2): contributes to, IMP (occurs in cardiac atrium) PMID:17224476
- CACNA1D (calcium voltage-gated channel subunit alpha1 D): enables, IC PMID:21859974; IEA

Further genes annotated to more specific terms (1):
- CACNA1G (calcium voltage-gated channel subunit alpha1 G)

Identifier: GO:0086007
Parent terms: is a voltage-gated calcium channel activity
Child terms with annotated genes: voltage-gated calcium channel activity involved in AV node cell action potential (3); voltage-gated calcium channel activity involved in bundle of His cell action potential (1); voltage-gated calcium channel activity involved SA node cell action potential (2)
